Transcription factor: ZNF714 (zinc finger protein 714)
Species: Homo sapiens
Database: ChEA3 tissue library, cervix
Content: genes co-expressed with the factor in samples of this tissue

Co-expressed genes (300):
N4BP2L2, GK5, AGO3, MPHOSPH9, ZNF431, S100PBP, ZBTB37, ZNF451, CCDC66, SCAI, CEP95, RGPD8, ZNF791, FAM227A, MDM4, BDP1, SLC60A2, ARID2, CCT6A3P, ANGEL2, TAF1D, ZNF621, CEP295, DGKE, METTL8,
ZNF37BP, ZNF121, SLC16A4, SLC25A16, ZYG11A, ZNF207, SHPRH, MRE11, ZBTB25, CCDC144BP, CREBZF, SENP5, TTF2, ATM, NHLRC2, NAA25, ATAD5, RUFY2, ZNF562, MTBP, PRP4K, RPAIN, SREK1, ZNF37A, INPP5B,
SCAF11, SCO1, TUT4, RP11-1070B7.3, USP45, ZNF587, TOR1AIP2, ZGRF1, ZNF623, RSRP1, PTCD3, CTD-2026D20.3, MAPKAPK5, BRWD1, PTPN4, OSGEP, TTC14, PRR14L, EFHC1, U2SURP, GEN1, CCDC144CP, YAF2, ETNK1, DDHD1,
TRAF5, CHD9, CCNT2, NABP1, ZNF493, CEP43, KNTC1, GTF2H2, SFXN2, ZNF460, MYLK3, ORC6, NKTR, TYW5, TRAPPC2, ZNF557, MTHFD2L, ALG10B, RP11-619A10.1, SCML1, ODF2L, PUS7L, GGNBP2, RNPC3, MCM8,
RBM12B, UBN2, ZBED5, ZFX, BIRC6, RBM28, SLC35A3, SMAD2, ZRANB3, GDAP2, CRBN, MCM9, ANKRD10, PTBP2, WDR11, REV3L, HERC4, LUC7L, SLITRK5, SRSF10, ANKRD36B, LRIG2, TSEN2, THOC2, USP34,
MON2, ATR, ZNF195, SLC25A36, POLQ, IRGQ, NUDT13, SLC6A20, TTC21B, PCF11, RABGGTB, PHIP, TUBE1, PSMG4, RBM39, TAS2R4, TIMM23B, CLHC1, ZNF587B, PMS1, CHD1, DMXL1, CEP57, PLEKHA1, FSD2,
SMYD4, TRNT1, MBTD1, CASP8, VHL, ANKRD36, SMCHD1, FAM76B, ZBED6, KCTD9P1, HNRNPH1, POTEI, FNBP4, EIF4A2, ZNG1A, NUFIP2, CCT6A2P, RPAP2, PDE4D, FLVCR1, PPIP5K2, TAS2R15P, PCDHA4, ARL17A, VTI1A,
ZNF780A, USP33, ZNF445, EXPH5, OTUD3, HERC2P9, HPS4, MED28, NOPCHAP1, RBM5, ECHDC2, TRPM7, RP11-123N4.4, PTCD2, RP1-315G1.1, RGPD6, PEX26, MKLN1, DCP2, AC064850.4, RP11-30L15.4, OR7E162P, RANBP17, CAPN7, CEP97,
PCNX1, SETD6, CEP152, AHSA2P, ERCC6L2, LRRC37A2, RP11-475E11.2, DDX17, SYT17, SENP6, PTGR2, SLC35F5, ALG11, POTEF, HAUS3, CLK4, RP11-474D14.2, PANK3, RBSN, THOC1, DCAF16, RNF115, ZNG1F, STAG3L2, AL354822.1,
FANCB, MAT2A, PDE7A, INTS6, ENOSF1, CLN5, RP11-631M21.7, ORC4, TAS2R3, NOL8, ZNF655, CEP78, RIF1, PFN1P2, ZC3H8, SLC11A2, EPM2AIP1, MRPL42, AC156455.2, RALGAPA1, AC000081.2, UGGT2, BBIP1, TTC19, ATP6V0A2,
SLC4A7, WDR33, AC011330.5, TLL1, DDX55, FASTKD1, DDX52, INTU, CHML, MTX3, ATAD2B, NXNL2, FANCD2, SRSF5, SMIM18, EXOSC6, EIF3FP1, CFAP69, VPS13C, NR2C2, ZNF252P, FAM228B, HELLS, RP3-408N23.4, CSPP1,
SLC2A11, RGPD5, RBM15, ABI2, HMGB3P21, NAA16, TARBP1, PRPF39, HEMK1, LSM8, FSD1L, EFCAB13, RPGRIP1L, PNPLA3, RP4-728D4.3, PHC3, PTAR1, ANAPC10P1, RBM25, FBXO22, ARHGAP26, ARGFXP2, TSPAN31, AL356585.1, AL356585.2
